response to ketone
Xenopus laevis, Gene Ontology annotations

A response that results in a state of tolerance to ketone.

Identifier: GO:1901654
Parent terms: is a response to oxygen-containing compound
Child terms with annotated genes: response to vitamin K (4); response to methylglyoxal (5); cellular response to ketone (9); response to forskolin (2)
Aspect: biological process
Evidence codes: IEA electronic annotation

Genes annotated directly (2):
- nr3c1.S (nuclear receptor subfamily 3 group C member 1 S homeolog): acts upstream of or within, IEA
- nr3c1.L (nuclear receptor subfamily 3 group C member 1 L homeolog): acts upstream of or within, IEA

Further genes annotated to more specific terms (11):
bglap.S, bglap2.S, cftr.L, gnai1.S, hagh.L, hagh.S, haghl.S, pnkd.L, pnkd.S, postn.L, postn.S
